EIF4E (Homo sapiens): relations recorded in MSigDB transcription factor motif sets

EIF4E has its expression controlled by AR; ARNT; BACH1; BACH2; ESRRA; FOXJ1; JUN; LEF1; MAX [PMID 8327497, 18593934]; MAZ; MEIS1; MYC [PMID 8327497, 18593934]; NFE2; NFE2L1; NKX2-1; PAX3; PAX4; PAX5; POU1F1; POU2F1; SMAD1; SOX9; SPZ1; STAT3; STAT5A.
EIF4E has its expression controlled by STAT5B; STAT6; TCF4; TFAP4; TP53 [PMID 15016801]; VDR.